Organism: Rattus norvegicus
Source: Rat Genome Database disease ontology annotations
Evidence codes: ISO sequence orthology

Genes annotated directly (3):
- Mat1a (methionine adenosyltransferase 1A): ISO from CTD; ISO from OMIM; ISO from ClinVar PMID:10677294; 1 more
- Gnmt (glycine N-methyltransferase): ISO from CTD PMID:11596649
- Ahcy (adenosylhomocysteinase): ISO from CTD PMID:26974671

Further genes annotated to more specific terms (1):
Adk

Disease: hypermethioninemia
An amino acid metabolic disorder that involves an excess of the amino acid methionine, in the blood. This condition can occur when methionine is not broken down properly in the body.
Identifier: DOID:0050544
Synonyms: deficiency of methionine adenosyltransferase; Hepatic Methionine Adenosyltransferase Deficiency; Hypermethioninemia, Isolated Persistent; MAT1A-RELATED CONDITION; MAT DEFICIENCY; MAT I/III DEFICIENCY
Parent terms: is a amino acid metabolic disorder
Child terms with annotated genes: glycine N-methyltransferase deficiency (1); hypermethioninemia due to adenosine kinase deficiency (1); hypermethioninemia with deficiency of S-adenosylhomocysteine hydrolase (1)
